GO term: phosphatidylinositol-3,4,5-trisphosphate 5-phosphatase activity
Species: Macaca mulatta
Database: Gene Ontology annotations
Description: 1,2-diacyl-sn-glycero-3-phospho-(1D-myo-inositol-3,4,5-trisphosphate) + H2O = 1,2-diacyl-sn-glycero-3-phospho-(1D-myo-inositol-3,4-bisphosphate) + phosphate.
Identifier: GO:0034485
Parent terms: is a phosphatidylinositol trisphosphate phosphatase activity; is a phosphatidylinositol phosphate 5-phosphatase activity
Aspect: molecular function
Evidence codes: IBA biological aspect of ancestor; IEA electronic annotation

Genes annotated directly (2):
- INPP5J (inositol polyphosphate-5-phosphatase J): enables, IBA; IEA
- INPP5K (inositol polyphosphate-5-phosphatase K): enables, IEA; IBA

Genes annotated directly: enables, IEA (7):
- INPP5D (inositol polyphosphate-5-phosphatase D)
- INPP5E (inositol polyphosphate-5-phosphatase E)
- INPPL1 (inositol polyphosphate phosphatase like 1)
- OCRL (OCRL inositol polyphosphate-5-phosphatase)
- PTPRQ (protein tyrosine phosphatase receptor type Q)
- SYNJ1 (synaptojanin 1)
- SYNJ2 (synaptojanin 2)
